Organism: Homo sapiens
Source: Harmonizome dataset Pathway Commons Protein-Protein Interactions
Set type: interacting protein
Association: protein-protein associations from low-throughput or high-throughput protein-protein interaction data
Measurement: association by data aggregation

Genes (29):
- CTBP1 (C-terminal binding protein 1)
- SARS1 (seryl-tRNA synthetase 1)
- SNX5 (sorting nexin 5)
- ARIH1 (ariadne RBR E3 ubiquitin protein ligase 1)
- NRDC (nardilysin convertase)
- NEDD8 (NEDD8 ubiquitin like modifier)
- IPO7 (importin 7)
- CTBP2 (C-terminal binding protein 2)
- SMAD2 (SMAD family member 2)
- WDR4 (WDR4 tRNA N7-guanosine methyltransferase non-catalytic subunit)
- NDUFA7 (NADH:ubiquinone oxidoreductase subunit A7)
- PFDN1 (prefoldin subunit 1)
- GOLM1 (golgi membrane protein 1)
- PPP2CB (protein phosphatase 2 catalytic subunit beta)
- SMAD3 (SMAD family member 3)
- TSN (translin)
- SUMO1 (small ubiquitin like modifier 1)
- SUMO2 (small ubiquitin like modifier 2)
- PUF60 (poly(U) binding splicing factor 60)
- RING1 (ring finger protein 1)
- HARS1 (histidyl-tRNA synthetase 1)
- ASCC2 (activating signal cointegrator 1 complex subunit 2)
- UBC (ubiquitin C)
- CUX1 (cut like homeobox 1)
- XPO5 (exportin 5)
- COPS5 (COP9 signalosome subunit 5)
- FEN1 (flap structure-specific endonuclease 1)
- FOXH1 (forkhead box H1)
- TNPO3 (transportin 3)

Gene set: ELAC2
elaC ribonuclease Z 2. The protein encoded by this gene has a C-terminal domain with tRNA 3′ processing endoribonuclease activity, which catalyzes the removal of the 3' trailer from precursor tRNAs. The protein also interacts with activated Smad family member 2 (Smad2) and its nuclear partner forkhead box H1 (also known as FAST-1), and reduced expression can suppress transforming growth factor-beta induced growth arrest. Mutations in this gene result in an increased risk of prostate cancer. Multiple transcript variants encoding different isoforms have been found for this gene. [provided by RefSeq, Sep 2009] (NCBI Entrez Gene Database, 60528)
Link: http://www.ncbi.nlm.nih.gov/gene/60528
